Gene set: oxidoreductase activity, acting on ch-oh group of donors
Species: Homo sapiens
Database: Harmonizome dataset GO Molecular Function Annotations
Description: Catalysis of an oxidation-reduction (redox) reaction in which a CH-OH group act as a hydrogen or electron donor and reduces a hydrogen or electron acceptor. (Gene Ontology, GO_0016614)
Link: http://amigo.geneontology.org/amigo/term/GO:0016614
Set type: molecular function
Association: gene-molecular function associations from curated gene annotations
Measurement: association by literature curation

Genes (130):
- ABCC4 (ATP binding cassette subfamily C member 4 (PEL blood group))
- ADH1A (alcohol dehydrogenase 1A (class I), alpha polypeptide)
- ADH1B (alcohol dehydrogenase 1B (class I), beta polypeptide)
- ADH1C (alcohol dehydrogenase 1C (class I), gamma polypeptide)
- ADH4 (alcohol dehydrogenase 4 (class II), pi polypeptide)
- ADH5 (alcohol dehydrogenase 5 (class III), chi polypeptide)
- ADH6 (alcohol dehydrogenase 6 (class V))
- ADH7 (alcohol dehydrogenase 7 (class IV), mu or sigma polypeptide)
- ADHFE1 (alcohol dehydrogenase iron containing 1)
- AGPS (alkylglycerone phosphate synthase)
- AKR1A1 (aldo-keto reductase family 1 member A1)
- AKR1B1 (aldo-keto reductase family 1 member B)
- AKR1B10 (aldo-keto reductase family 1 member B10)
- AKR1B15 (aldo-keto reductase family 1 member B15)
- AKR1C1 (aldo-keto reductase family 1 member C1)
- AKR1C2 (aldo-keto reductase family 1 member C2)
- AKR1C3 (aldo-keto reductase family 1 member C3)
- AKR1C4 (aldo-keto reductase family 1 member C4)
- AKR1E2 (aldo-keto reductase family 1 member E2)
- AKR7A2 (aldo-keto reductase family 7 member A2)
- AKR7A3 (aldo-keto reductase family 7 member A3)
- ALDH3A1 (aldehyde dehydrogenase 3 family member A1)
- ALDH3A2 (aldehyde dehydrogenase 3 family member A2)
- AOX1 (aldehyde oxidase 1)
- BDH1 (3-hydroxybutyrate dehydrogenase 1)
- BDH2 (3-hydroxybutyrate dehydrogenase 2)
- BMP2 (bone morphogenetic protein 2)
- CBR1 (carbonyl reductase 1)
- CBR3 (carbonyl reductase 3)
- CHDH (choline dehydrogenase)
- CRYL1 (crystallin lambda 1)
- CTBP1 (C-terminal binding protein 1)
- CTBP2 (C-terminal binding protein 2)
- CYB5A (cytochrome b5 type A)
- CYP4F12 (cytochrome P450 family 4 subfamily F member 12)
- CYP4F2 (cytochrome P450 family 4 subfamily F member 2)
- D2HGDH (D-2-hydroxyglutarate dehydrogenase)
- DCXR (dicarbonyl and L-xylulose reductase)
- DHCR24 (24-dehydrocholesterol reductase)
- DHDH (dihydrodiol dehydrogenase)
- DHRS2 (dehydrogenase/reductase 2)
- DHRS3 (dehydrogenase/reductase 3)
- DHRS4 (dehydrogenase/reductase 4)
- DHRS7C (dehydrogenase/reductase 7C)
- DHRS9 (dehydrogenase/reductase 9)
- EHHADH (enoyl-CoA hydratase and 3-hydroxyacyl CoA dehydrogenase)
- FASN (fatty acid synthase)
- G6PD (glucose-6-phosphate dehydrogenase)
- GFUS (GDP-L-fucose synthase)
- GLYR1 (glyoxylate reductase 1 homolog)
- GPD1 (glycerol-3-phosphate dehydrogenase 1)
- GPD1L (glycerol-3-phosphate dehydrogenase 1 like)
- GPD2 (glycerol-3-phosphate dehydrogenase 2)
- GRHPR (glyoxylate and hydroxypyruvate reductase)
- H6PD (hexose-6-phosphate dehydrogenase/glucose 1-dehydrogenase)
- HADH (hydroxyacyl-CoA dehydrogenase)
- HADHA (hydroxyacyl-CoA dehydrogenase trifunctional multienzyme complex subunit alpha)
- HADHB (hydroxyacyl-CoA dehydrogenase trifunctional multienzyme complex subunit beta)
- HAO1 (hydroxyacid oxidase 1)
- HAO2 (hydroxyacid oxidase 2)
- HHIP (hedgehog interacting protein)
- HHIPL1 (HHIP like 1)
- HHIPL2 (HHIP like 2)
- HIBADH (3-hydroxyisobutyrate dehydrogenase)
- HMGCR (3-hydroxy-3-methylglutaryl-CoA reductase)
- HPGD (15-hydroxyprostaglandin dehydrogenase)
- HSD11B1 (hydroxysteroid 11-beta dehydrogenase 1)
- HSD11B2 (hydroxysteroid 11-beta dehydrogenase 2)
- HSD17B1 (hydroxysteroid 17-beta dehydrogenase 1)
- HSD17B10 (hydroxysteroid 17-beta dehydrogenase 10)
- HSD17B11 (hydroxysteroid 17-beta dehydrogenase 11)
- HSD17B12 (hydroxysteroid 17-beta dehydrogenase 12)
- HSD17B14 (hydroxysteroid 17-beta dehydrogenase 14)
- HSD17B2 (hydroxysteroid 17-beta dehydrogenase 2)
- HSD17B3 (hydroxysteroid 17-beta dehydrogenase 3)
- HSD17B4 (hydroxysteroid 17-beta dehydrogenase 4)
- HSD17B6 (hydroxysteroid 17-beta dehydrogenase 6)
- HSD17B7 (hydroxysteroid 17-beta dehydrogenase 7)
- HSD17B8 (hydroxysteroid 17-beta dehydrogenase 8)
- HSD3B1 (hydroxy-delta-5-steroid dehydrogenase, 3 beta- and steroid delta-isomerase 1)
- HSD3B2 (hydroxy-delta-5-steroid dehydrogenase, 3 beta- and steroid delta-isomerase 2)
- HSD3B7 (hydroxy-delta-5-steroid dehydrogenase, 3 beta- and steroid delta-isomerase 7)
- IDH1 (isocitrate dehydrogenase (NADP(+)) 1)
- IDH2 (isocitrate dehydrogenase (NADP(+)) 2)
- IDH3A (isocitrate dehydrogenase (NAD(+)) 3 catalytic subunit alpha)
- IDH3B (isocitrate dehydrogenase (NAD(+)) 3 non-catalytic subunit beta)
- IDH3G (isocitrate dehydrogenase (NAD(+)) 3 non-catalytic subunit gamma)
- IMPDH1 (inosine monophosphate dehydrogenase 1)
- IMPDH2 (inosine monophosphate dehydrogenase 2)
- KCNAB1 (potassium voltage-gated channel subfamily A regulatory beta subunit 1)
- KCNAB2 (potassium voltage-gated channel subfamily A regulatory beta subunit 2)
- KDSR (3-ketodihydrosphingosine reductase)
- L2HGDH (L-2-hydroxyglutarate dehydrogenase)
- LDHA (lactate dehydrogenase A)
- LDHAL6A (lactate dehydrogenase A like 6A)
- LDHAL6B (lactate dehydrogenase A like 6B)
- LDHB (lactate dehydrogenase B)
- LDHC (lactate dehydrogenase C)
- LDHD (lactate dehydrogenase D)
- LIPF (lipase F, gastric type)
- LTAP1 (lipid transport auxiliary protein 1)
- MDH1 (malate dehydrogenase 1)
- MDH1B (malate dehydrogenase 1B)
- MDH2 (malate dehydrogenase 2)
- ME1 (malic enzyme 1)
- ME2 (malic enzyme 2)
- ME3 (malic enzyme 3)
- MIOX (myo-inositol oxygenase)
- NSDHL (NAD(P) dependent 3-beta-hydroxysteroid dehydrogenase NSDHL)
- PGD (phosphogluconate dehydrogenase)
- PHGDH (phosphoglycerate dehydrogenase)
- PRXL2B (peroxiredoxin like 2B)
- PTGR1 (prostaglandin reductase 1)
- PTGR2 (prostaglandin reductase 2)
- RDH10 (retinol dehydrogenase 10)
- RDH11 (retinol dehydrogenase 11)
- RDH12 (retinol dehydrogenase 12)
- RDH16 (retinol dehydrogenase 16)
- RDH5 (retinol dehydrogenase 5)
- RDH8 (retinol dehydrogenase 8)
- SDR16C5 (short chain dehydrogenase/reductase family 16C member 5)
- SDR42E1 (short chain dehydrogenase/reductase family 42E, member 1)
- SDR9C7 (short chain dehydrogenase/reductase family 9C member 7)
- SORD (sorbitol dehydrogenase)
- SPR (sepiapterin reductase)
- UEVLD (UEV and lactate/malate dehyrogenase domains)
- UGDH (UDP-glucose 6-dehydrogenase)
- VKORC1 (vitamin K epoxide reductase complex subunit 1)
- VKORC1L1 (vitamin K epoxide reductase complex subunit 1L1)
- XDH (xanthine dehydrogenase)
